HT1080
Homo sapiens, Enrichr library ARCHS4 Cell-lines

Set type: genes most highly and specifically expressed in a cell line or tissue across uniformly processed public RNA-seq samples
Resource: http://amp.pharm.mssm.edu/archs4

Genes (2392):
AAK1, AANAT, ABCB5, ABCB9, ABCF2P2, ABHD12B, ABHD14B, ABHD17AP3, ABHD17AP6, ABI3, ABL2, ABLIM3, ABR, ABTB1, ABTB3, ACCS, ACKR2, ACOT7, ACOX2, ACP5, ACTBL2, ACTBP7, ACTBP8, ACTG1P13, ACTG1P4,
ACTL6A, ACTL8, ACTN1, ACTN4, ACVRL1, ADAM19, ADAM21, ADAM23, ADAMTS16, ADAMTS18, ADAMTS3, ADAMTS6, ADAMTSL1, ADCY3, ADCY7, ADCY8, ADCYAP1R1, ADD2, ADGRE3, ADGRF4, ADGRF5, ADGRG4, ADGRL4, ADIRF, ADORA1,
ADORA2BP1, ADRB2, ADTRP, AEN, AFAP1, AFF3, AGAP2, AGKP1, AGPAT4, AHCYP8, AHDC1, AHNAK, AHNAK2, AICDA, AIM2, AIMP1P2, AJAP1, AJUBA, AK3P5, AK5, AK6P1, AKIRIN1P2, AKNAD1, AKR1B1P1, AKT3,
ALCAM, ALDH1L1, ALDH3B1, ALG1L14P, ALG1L7P, ALLC, ALOX12P1, ALPK2, ALS2CL, AMIGO2, AMIGO3, AMOTL2, AMPD3, AMZ2P2, ANGPT4, ANK2, ANKAR, ANKMY1, ANKRD1, ANKRD20A1, ANKRD20A11P, ANKRD20A19P, ANKRD20A2P, ANKRD20A3P, ANKRD20A5P,
ANKRD20A7P, ANKRD20A9P, ANKRD28, ANKRD30BL, ANKRD30BP1, ANKRD30BP3, ANKRD33B, ANKRD34A, ANKRD34C, ANKRD35, ANKRD37, ANKRD44, ANKRD54, ANO2, ANO7, ANOS1, ANPEP, ANTKMT, ANTXR1, ANTXR2, ANXA1, ANXA2, ANXA3, AOAH, AOX1,
AOX2P, AP1M1, APBA1, APBA2, APBB2, APBB3, APCDD1L, API5P2, APLN, APOBEC3B, APOBEC3H, AQP7P1, ARB2BP, ARHGAP22, ARHGAP23, ARHGAP23P1, ARHGAP29, ARHGAP30, ARHGAP31, ARHGAP9, ARHGDIB, ARHGEF1, ARHGEF17, ARHGEF2, ARHGEF28,
ARHGEF3, ARL13A, ARL14, ARL4C, ARMC5, ARMCX1, ARMCX4, ARPC2, ARSJ, ASAP1, ASAP2, ASB1, ASB18, ASCL5, ASIC1, ASIC5, ASPH, ASZ1, ATCAY, ATG7, ATOSB, ATOX1, ATP10D, ATP5MC1P4, ATP5MC2P3,
ATP5MFP1, ATP5PBP1, ATP5PBP3, ATP6V1G2, ATP6V1G2-DDX39B, ATP8A2, ATP8B1, ATP8B3, ATXN3, AURKB, AUTS2, AVPR2, AWAT2, AXL, AZIN2, B3GALT5, B3GNT5, B4GALT6, BABAM1, BACH1, BAGE2, BAGE5, BARHL1, BASP1, BATF3,
BAX, BBC3, BCAN, BCAR3, BCAT1, BCL10, BCL11A, BCL2A1, BCL2L12P1, BCL9L, BDNF, BEST3, BIN1, BIVM, BLID, BLK, BMS1P11, BMS1P9, BNC1, BNC2, BNIP3P25, BNIP3P3, BNIP3P4, BOC, BOLA1,
BRD7P6, BTBD19, BTF3P13, BTF3P6, BTG4, BTNL8, C13orf42, C1orf94, C1QL1, C1QL4, C1QTNF9, C2CD4C, C3AR1, CACNA2D1, CACNA2D4, CACNG8, CADM1, CALB2, CALN1, CAMK1G, CAMK2N2, CAMK4, CAP1, CAPG, CAPN11,
CAPN14, CAPN2, CAPSL, CAPZA3, CARS1, CARS2, CASP4, CATSPER1, CATSPERD, CATSPERQ, CAV1, CCBE1, CCDC14, CCDC144NL, CCDC15, CCDC188, CCDC190, CCDC28A-AS1, CCDC50, CCDC80, CCDC85B, CCL3, CCN1, CCN2, CCN3,
CCNB3P1, CCND1, CCNYL2, CCR1, CCRL2, CD109, CD151, CD163L1, CD22, CD27, CD274, CD300C, CD33, CD44, CD5L, CD68, CD70, CD82, CD99, CD99P1, CDA, CDC20, CDC37P1, CDC42EP3, CDH11,
CDH13, CDH2, CDH4, CDHR5, CDK15, CDK17, CDK20, CDKL1, CDKN1A, CDPF1, CDRT15, CDRT15L2, CDRT15P1, CDY4P, CDYL2, CEACAMP10, CEACAMP11, CECR7, CELSR1, CEMIP, CENPIP1, CEP170, CEP170P1, CEP295NL, CEP55,
CEP85L, CERCAM, CES1P1, CES1P2, CFAP157, CFAP45, CFAP46, CFAP57, CFAP58, CFHR4, CGB5, CGB7, CGB8, CHAC1, CHCHD3P2, CHCHD4P3, CHCHD4P4, CHEK2P2, CHI3L1, CHIC2, CHPF, CHRDL1, CHRFAM7A, CHRNA7, CHRNA9,
CHST1, CHST11, CHST2, CHSY3, CIAO2AP2, CILP, CIMAP1C, CINP, CIT, CKAP2L, CKS1BP7, CLDN18, CLDN20, CLEC11A, CLIP2, CLMN, CLMP, CMKLR2, CMTM7, CNDP1, CNDP2, CNIH3, CNKSR2, CNN2P10, CNN2P3,
CNN3, CNRIP1, CNTN3, CNTN6, CNTNAP1, COA1, COL12A1, COL13A1, COL17A1, COL22A1, COL27A1, COL4A1, COL4A2, COL5A1, COL6A2, COL6A3, COL8A2, COPZ2, CORO2B, COX20P2, COX5BP2, COX6B1P4, COX6CP1, COX6CP12, COX6CP13,
COX7BP1, COXFA4L2, CPA4, CPNE5, CPNE8, CPXCR1, CRACR2A, CREB3L1, CREB3L2, CREB5, CRH, CRIM1, CRIP2, CRIPTOP6, CSAG1, CSAG2, CSAG3, CSAG4, CSF1, CSF1R, CSKMT, CSMD1, CSN1S1, CSNK1E, CSPG4,
CSRP1, CST6, CST7, CT45A1, CT45A10, CT45A2, CT45A3, CT45A5, CT45A9, CT55, CT62, CTAG1A, CTAG1B, CTAG2, CTBP2P1, CTBP2P2, CTBP2P8, CTIF, CTNNAL1, CTNS, CTSLP1, CTSLP4, CTSLP6, CTSLP8, CTSW,
CTTNBP2, CTU1, CUBN, CUBNP2, CUL9, CXADRP1, CXADRP3, CXCR6, CYCSP2, CYCSP35, CYCSP39, CYCSP4, CYCSP40, CYCSP41, CYCSP6, CYFIP2, CYP11A1, CYP2D6, CYP2E1, CYP2T3P, CYP4F2, CYP4F25P, CYP4F27P, CYP4F29P, CYP4F34P,
CYP4F35P, CYP4F60P, CYRIA, CYTH4, DAAM2, DAGLA, DALRD3, DCBLD2, DCC, DCDC2C, DCLK1, DCLK2, DCT, DCUN1D3, DDAH1, DDB2, DDR2, DDT, DDX18, DDX3Y, DDX43, DENND2A, DENND2B, DGKA, DGKG,
DGKI, DHRS2, DHX15, DHX8, DKK2, DKK3, DLG1, DLX1, DLX5, DLX6, DMBT1, DMKN, DMRTA1, DNAH11, DNAH6, DNAJB6, DNAJC19P5, DNAJC22, DND1, DNER, DNM1, DNM1P34, DNMBP, DOCK10, DOCK3,
DOCK4, DOCK5, DOCK9, DOK2, DPF3, DPP6, DPP9, DPRXP3, DPRXP4, DPYD, DPYSL3, DRD2, DRD4, DRD5P2, DRGX, DRP2, DSE, DST, DTNA, DTX2, DTX3, DUSP10, DUSP14, DUSP4, DUSP5,
DUTP1, DUX4L17, DUX4L35, DUX4L37, DUX4L46, DUX4L50, DUX4L9, DUXAP1, DUXAP8, DYNC1H1, DYNC1I1, DYNC2H1, DYNLT4, DYRK3, DYSF, DZIP1, DZIP1L, DZIP3, E2F4, E2F7, EBI3, ECD, ECE1, ECM1, ECSCR,
EDA2R, EDDM3CP, EDIL3, EDNRA, EEF1B2P7, EEF1DP5, EFEMP1, EFEMP2, EFL1P2, EFNB1, EFNB3, EFR3B, EGFR, EHD2, EHD3, EHD4, EIF1AXP2, EIF1AY, EIF3FP1, EIF3G, EIF3LP1, EIF4A1, EIF4A2, EIF4EBP1P1, EIF4EBP2P2,
EIF4G1, EIF5P2, ELAVL4, ELFN2, ELK3, ELL, ELMO1, ELMOD1, ELOBP4, ELOVL1, EMP1, EMP3, ENC1, ENG, ENKD1, ENKUR, ENPP1, ENPP7P12, ENPP7P9, ENTREP1, EPB41L3, EPDR1, EPG5, EPHA2, EPHB1,
EPHB2, EPHX4, EPS8, EPX, ERAP2, ERCC1, ERFE, ERO1A, ERP29P1, ERRFI1, ESM1, ESPNL, ETS1, ETV4, ETV6, EVA1A, EVC, EVI2A, EXOC3L1, EXOC7P1, EXT1, EXTL2, EXTL3, EYA1, EYA4,
F2RL2, FABP7P1, FADS2, FADS3, FAM131A, FAM131B, FAM153A, FAM167A, FAM167B, FAM171A1, FAM171B, FAM197Y8, FAM204CP, FAM219A, FAM25A, FAM78B, FAM81A, FAM86EP, FAM86GP, FAM86JP, FAM90A27P, FAR2, FAR2P1, FBLIM1, FBN1,
FBN2, FBXL22, FBXL5, FBXL7, FBXO17, FBXO38, FCF1P7, FCGBP, FCRLA, FCRLB, FDPSP7, FERMT1, FES, FETUB, FFAR3, FGF1, FGF14, FGF20, FGF23, FGF5, FGF8, FHAD1, FHL1, FHL2, FHOD1,
FHOD3, FIGNL2, FILIP1, FKBP10, FLG, FLI1, FLNA, FLT3LG, FMN1, FMN2, FMNL1, FMNL2, FMNL3, FNDC9, FOCAD, FOLR3, FOSL1, FOSL2, FOXC2, FOXD1, FOXF2, FOXO6, FOXR2, FOXS1, FRG1EP,
FRG1HP, FRG1JP, FRG1KP, FRG2, FRG2B, FRMD3, FRMD4A, FRMD5, FRMD6, FSCN1, FSD1, FST, FSTL1, FUT8, FUT9, FUZ, FXYD5, FXYD6P2, FZD2, FZD8, G6PC3, GAB4, GABBR1, GABRA3, GABRA6,
GABRB1, GABRG2, GAD2, GADD45A, GADD45B, GAGE1, GAGE12F, GAGE12G, GAGE12J, GAGE13, GAGE2A, GAL3ST3, GALE, GALNT14, GALNT15, GALNT16, GALNT7, GAPDHP55, GAPDHP68, GARIN2, GAS2L1, GAS6, GBP1P1, GBP3, GBX2,
GCNT1P3, GCNT2P1, GCOM1, GCSAM, GDF15, GDNF, GDPD5, GEM, GFAP, GFPT2, GGN, GGT4P, GIMAP5, GJC1, GLI2, GLI3, GLIPR1, GLIS1, GLIS3, GLYATL1P2, GLYCTK, GNAI2, GNB3, GNB4, GNGT2,
GNL3L, GOLGA2P11, GOLGA2P9, GOLGA6L1, GOLGA8H, GOLGA8O, GOLGA8Q, GPAT3, GPC6, GPR132, GPR135, GPR158, GPR162, GPR173, GPR176, GPR32, GPR39, GPR55, GPR62, GPR68, GPR79P, GPR84, GPR85, GPR87, GPRC5A,
GPS2P2, GPSM3, GPX1, GPX1P2, GPX8, GRAMD1B, GRAMD4P2, GRAMD4P8, GRB14, GRID1, GRIN2C, GRM5, GRM7, GRPR, GSDMD, GSDME, GSPT2, GSTM2P1, GSTM3P1, GSTT2, GTF2H2, GTF2IP3, GTF2IP6, GTF2IP8, GTSF1L,
GUCY1B1, GXYLT1P3, GXYLT1P4, H1-10, H2AC14, H2AZP5, H2BC14, H2BC3, H2BP2, H3-7, H3C3, H3C9P, H4C1, HAPLN3, HAUS6P2, HBB, HBE1, HBEGF, HCFC1R1, HCLS1, HDAC1P1, HDAC9, HDX, HECW2, HEG1,
HERC2P10, HERC2P4, HERC2P5, HES7, HEXIM2, HGS, HHAT, HHIP, HHIPL2, HHLA1, HIF1A, HIVEP3, HJURP, HLA-V, HMCN2, HMGA1, HMGA1P3, HMGA1P8, HMGA2, HMGB1P44, HMGB1P7, HMGB3P13, HMGB3P14, HMGB3P20, HMGB3P24,
HMGN1P3, HMGN1P36, HMGN2P20, HMGN2P24, HMGN2P30, HMGN2P36, HMGN2P38, HOMER2P1, HOXA1, HOXA10, HOXA9, HOXB2, HOXB4, HOXB5, HOXB6, HOXB8, HOXB9, HOXC5, HOXC8, HOXD10, HOXD11, HOXD13, HOXD8, HOXD9, HRCT1,
HRNR, HS3ST3A1, HS3ST3B1, HS3ST5, HS6ST3, HSBP1P1, HSD11B1, HSD17B7P2, HSFY3P, HSPE1P21, HSPE1P27, HSPE1P8, HTATSF1P2, HTR1D, HTR7, HTR7P1, HUS1B, ICE2P1, IDS, IER3, IER5L, IFFO1, IFFO2, IFI16, IFITM9P,
IFNE, IGF2BP2, IGFBP6, IGFBP7, IGFL3, IGFN1, IGHV1-45, IGHV1-46, IGHV3-29, IGHV3-33, IGHV3-33-2, IGHV3-35, IGHV3-36, IGHV3-37, IGHV3-38, IGHV3-41, IGHV3-42, IGHV3-43, IGHV3-47, IGHV4-34, IGHV4-39, IGHV7-34-1, IGHV7-40, IGHVII-40-1, IGHVII-44-2,
IGHVII-46-1, IGHVIII-38-1, IGHVIII-44, IGHVIII-47-1, IGHVIV-44-1, IGKV1OR2-108, IGSF9B, IL11, IL12A, IL17RD, IL19, IL1A, IL1B, IL1RAP, IL1RAPL1, IL24, IL2RB, IL31RA, IL7, IL7R, IMPDH1P10, IMPDH1P4, INHBA, INSC, INSYN2A,
INSYN2B, INTS1, IQCF1, IQCF2, IQCF6, IQCJ, IQGAP3, IRAK2, IRF2, IRGM, IRS1, IRX1, IRX2, ISY1, ITGA10, ITGA2, ITGA3, ITGA5, ITGA6, ITGAX, ITGB1, ITGB1BP2, ITGB5, ITGBL1, ITPKB,
ITPRID1, ITPRIP, IZUMO1R, JAM3, JCAD, JOSD2, JPH4, JUN, KCNA10, KCNAB1, KCNG1, KCNH1, KCNH3, KCNH5, KCNJ4, KCNK2, KCNMA1, KCNN4, KCNQ3, KCNQ5, KCNU1, KCNV2, KCTD14, KCTD4, KCTD9P6,
KDM4D, KDM5D, KDSR, KHDRBS3, KIAA1549L, KIAA1614, KIAA1755, KIF21B, KIF26B, KIFC3, KIRREL1, KIRREL3, KLC1, KLF14, KLF17P2, KLF2, KLF2P1, KLF4P1, KLF6, KLF7, KLHL4, KLHL42, KPRP, KRT15, KRT18P12,
KRT18P15, KRT18P62, KRT18P63, KRT33B, KRT79, KRT80, KRT81, KRT82, KRT85, KRT86, KRT87P, KRT8P12, KRT8P14, KRT8P23, KRT8P47, KRTAP10-2, KRTAP2-3, KRTAP4-11, KRTAP4-16, KRTAP4-7, KRTAP4-8, KRTAP4-9, KRTAP5-4, L3HYPDH, LACC1,
LACTB, LAGE3P1, LAMA1, LAMA4, LAMB3, LAMC1, LAMC2, LAT, LAYN, LCE1E, LCE1F, LCE2A, LCN1, LCP1, LCTL, LDB2, LDLRAD3, LDOC1, LEF1, LEMD1, LETM2, LGALS1, LGALS3BP, LHB, LHFPL6,
LHX1, LIF, LILRB3, LIMA1, LINC00328-2P, LIPG, LIX1L, LLGL1, LMNA, LMO7, LNP1, LONRF2P1, LOX, LOXL1, LOXL2, LOXL3, LPAR3, LPAR4, LPXN, LRATD1, LRCH2, LRCH3, LRIG1, LRP1, LRP10,
LRRC15, LRRC17, LRRC38, LRRC3B, LRRC58, LRRC8A, LRRFIP1, LRRK1, LRRN4, LRRTM2, LTBP2, LTF, LURAP1L, LUZP6, LY6K, LYAR, LYG2, LYPD1, LYPD6B, LYPD8, M6PR, MACF1, MAD1L1, MAFF, MAFIP,
MAGEA11, MAGEA12, MAGEA2, MAGEA2B, MAGEA3, MAGEA6, MAGEB17, MAGEB18, MAGEB2, MAGEC1, MAGEC2, MAK16, MAML2, MAML3, MAMLD1, MAOA, MAP1B, MAP1LC3BP1, MAP1S, MAP3K14, MAP3K7CL, MAP4K4, MAP6, MAP7D3, MAP9,
MAPK11, MAPK12, MAPKBP1, MAPRE2, MARCHF4, MARCKSL1P1, MARK1, MARS1, MAST4, MATN4, MB21D2, MBL1P, MCAM, MCL1, MCRIP2P1, MCTP1, MDFI, MDGA1, MDGA2, MDM2, MED15, MED15P1, MED15P4, MED15P6, MED15P7,
MED15P8, MED15P9, MEIOSIN, MELTF, MEMO1P4, MESP1, MET, METTL27, MGAT2P1, MGAT2P2, MGAT5B, MIA, MICAL2, MICALL1, MICU3, MILR1, MKRN3, MKRN6P, MLLT10P1, MLLT10P2, MME, MMP1, MMP14, MMP16, MMP2,
MMP3, MMP8, MMP9, MOCS1, MOK, MPDU1, MPP4, MPRIP, MRC2, MRGPRX3, MRGPRX4, MRM1, MROH2B, MRPL47, MRPS18AP1, MRPS33P2, MS4A12, MS4A4E, MSANTD2, MSANTD3, MSC, MSN, MSNP1, MSRA, MSRB3,
MSX1, MT1E, MT1P1, MT2A, MTATP6P3, MTATP8P1, MTCL1, MTCO1P11, MTCO1P28, MTCO1P30, MTCO1P48, MTCO3P15, MTCO3P18, MTCO3P39, MTCO3P42, MTCO3P45, MTCYBP13, MTCYBP3, MTMR11, MTND1P15, MTND1P6, MTND2P13, MTND3P22, MTND5P29, MTND6P18,
MVP, MYBBP1A, MYBL1, MYCT1, MYEF2, MYEOV, MYH1, MYH13, MYH15, MYH16, MYH2, MYH4, MYH8, MYH9, MYL9, MYLK, MYLK2, MYLKP1, MYO10, MYO18B, MYO5A, MYO7B, MYOF, MYOM3, MYOT,
MYPN, MYZAP, MZT1P1, NABP1, NAGPA, NAGS, NALF1, NALF2, NAP1L3, NAT2, NAV1, NAV2, NAV3, NBEAL2, NBEAP1, NBPF21P, NCAM1, NCAPD2, NCEH1, NCF2, NCKAP5, NCKAP5L, NCOR1P1, NCOR1P2, NCS1,
NDRG1, NDST1, NDUFA3P1, NDUFA3P2, NDUFAF3, NDUFB9P2, NECTIN3, NECTIN4, NEDD4L, NEFL, NEK2P2, NELL2, NEMP2, NEU2, NF1P10, NF1P11, NF1P4, NF1P6, NF1P7, NF1P8, NF2, NFE2L3, NHS, NIBAN1, NIBAN2,
NID1, NKX2-4, NKX2-5, NKX3-1, NLGN4Y, NLRC5, NLRP1, NLRP10, NLRP3, NMNAT2, NMT2, NNMT, NOC3L, NOG, NOL6, NOL9, NOS3, NOTCH2, NOTCH4, NOVA2, NOX4, NPAS2, NPC1, NPFFR2, NPIPB7,
NPM1P14, NPM1P40, NPR2, NR1H2, NR3C1, NRADDP, NRG1, NRG2, NRGN, NRIP3, NRP1, NT5C, NT5DC3, NTF4, NTM, NTNG1, NTNG2, NUAK1, NUAK2, NUDT13, NUDT16L2P, NUDT19P3, NUDT8, NUMBL, NUS1P1,
NUS1P3, NUTM1, NUTM2HP, NXPE2, NXPH4, OAF, OBSL1, ODAD2, OGFOD1P1, OGFRL1, OLFML3, OPN4, OPRM1, OPTC, OR10J6P, OR10Y1P, OR2G1P, OR2L9P, OR2T33, OR2W3, OR4F13P, OR4F15, OR4F28P, OR4G2P, OR51A10P,
OR51AB1P, OR51B2, OR51B3P, OR51B4, OR51B5, OR51B6, OR51B8P, OR51I1, OR51I2, OR51J1, OR51K1P, OR51M1, OR51Q1, OR52D1, OR52K3P, OR6L1P, OR7E13P, OR7E19P, OR7E2P, OR7L1P, OR9A4, ORAI1, OSBPL10, OSBPL3, OSBPL6,
OSCAR, OTOS, P2RX6, P2RY1, P3H3, P3H4, PADI1, PADI3, PAEP, PAGE5, PALM2AKAP2, PAMR1, PAPPA, PAPPA2, PAQR5, PARP3, PASD1, PCBP4, PCDH8P1, PCDHGA2, PCDHGC3, PCDHGC5, PCED1B, PCID2, PCNX2,
PCNX4, PDCD11, PDCD1LG2, PDE12, PDE1C, PDE2A, PDE4B, PDE4DIP, PDE6G, PDE7B, PDGFC, PDGFRB, PDHA1P1, PDLIM1P3, PDLIM2, PDLIM7, PDP1, PDZPH1P, PEAR1, PEG10, PEMT, PERM1, PEX5L, PFAS, PFDN6,
PFKFB3, PFN1P6, PFN2, PGA3, PGAM1P10, PGAM1P4, PGAM1P7, PGBD4, PGF, PGM2, PGR, PHACTR2P1, PHB1P21, PHB2, PHC2, PHF21B, PHF2P2, PHLDA1, PHLDA2, PHLDA3, PHLDB1, PHLDB2, PHOSPHO1, PHYHIP, PI16,
PID1, PIDD1, PIEZO1P2, PIP5KL1, PITX2, PIWIL2, PKD1P1, PKMP3, PLAAT1, PLAAT3, PLAT, PLAU, PLAUR, PLCB4, PLCE1, PLCL2, PLCXD2, PLCZ1, PLEC, PLEKHA2, PLEKHG5, PLEKHN1, PLEKHO1, PLET1, PLK1,
PLK2, PLK3, PLOD3, PLPP4, PLXNA1, PLXNA2, PLXNA4, PMAIP1, PMEL, PML, PMS2P2, PMS2P7, PNP, PNPLA3, PODXL, POLH, POLM, POLR2H, POPDC3, POTEB3, POTEE, POTEF, POTEG, POTEH, POTEI,
POTEKP, POTEM, POU2F2, POU4F2, POU5F1P3, POU5F2, PPARD, PPFIA4, PPFIBP1, PPIAP30, PPM1AP1, PPP1R13L, PPP1R26P1, PPP1R35, PPP2R3A, PPP4R1L, PPP4R4, PPY, PRAF2, PRAME, PRCD, PRDM1, PRDM8, PRDX3P4, PRICKLE1,
PRICKLE2, PRKAG2, PRKAG3, PRKCA, PRKCE, PRKD1, PRKG1, PRKY, PRMT3, PRNP, PRORY, PRPF40B, PRR25, PRR5L, PRR7, PRR9, PRSS23, PRSS48, PRSS55, PRTG, PSCA, PSD3, PSD4, PSG6, PSMA2P2,
PSMA6P1, PSMA6P4, PSMB11, PSMC1P5, PSMD2, PSMD4P1, PSORS1C1, PSORS1C2, PTBP1P, PTCHD3P2, PTCHD4, PTGER4, PTGFR, PTGFRN, PTGIR, PTH1R, PTPN14, PTPN22, PTPN23, PTPRD, PTPRE, PTPRG, PTPRJ, PTPRR, PTTG2,
PTX3, PUS1, PVR, PVRIG2P, PXN, PYGB, PYROXD2, QRFP, QTGAL, RAB11FIP5, RAB26, RAB34, RAB3B, RAB7A, RABGGTB, RAC1P7, RAC1P9, RAC2, RAD1P2, RAD21L1, RAD23BP1, RAD51AP1P1, RAD52, RAET1E, RANGAP1,
RAP2B, RAPH1, RARRES2P11, RARRES2P4, RARS1P1, RASA1, RASA2, RASA3, RASAL2, RASGRF1, RASSF4, RBM14-RBM4, RBMS2, RBMS2P1, RBMY2FP, RBPJL, RBPMS2P1, RECQL, REG3G, REG4, RELL1, REP15, RFKP1, RFTN1, RFTN1P1,
RFX8, RGMB, RGPD5, RGS17, RGS20, RGS4, RGS7, RGS9BP, RGSL1, RHBDF2, RHEBP3, RHOF, RHOJ, RHOQP3, RHOT1P3, RIN1, RIN2, RIN3, RINL, RNASEH1P1, RNASEH1P2, RND3, RNF133, RNF135, RNF144A,
RNF145, RNF148, RNF152P1, RNF17, RNF180, RNF19B, RNF7P1, RNY4P13, ROBO3, ROBO4, ROR1, RPE65, RPEP1, RPEP4, RPL10AP5, RPL12P12, RPL13AP20, RPL13P12, RPL13P4, RPL18AP16, RPL19P20, RPL21P10, RPL21P110, RPL21P121, RPL21P123,
RPL22L1, RPL23AP17, RPL23AP34, RPL23AP40, RPL23AP66, RPL23AP92, RPL23AP94, RPL23P10, RPL23P4, RPL26P35, RPL28, RPL29P19, RPL29P23, RPL29P30, RPL3, RPL30P11, RPL31P1, RPL31P49, RPL35P2, RPL35P6, RPL36AP33, RPL36AP41, RPL6P21, RPL7AP65, RPL7L1P12,
RPL7P21, RPLP1P13, RPS12P20, RPS12P31, RPS19P1, RPS2, RPS20P14, RPS20P15, RPS20P25, RPS20P31, RPS20P35, RPS20P4, RPS23P5, RPS26P13, RPS26P21, RPS27L, RPS29P22, RPS2P28, RPS2P45, RPS3P6, RPS4Y1, RPS4Y2, RPS6P16, RPSAP39, RPSAP43,
RPSAP52, RPSAP65, RRP12, RRS1, RSPO4, RTEL1-TNFRSF6B, RTL3, RTN1, RTN4, RTN4RL2, RUBCN, RUMY2, RUMY3, RUNX1, RUNX2, RUNX3, RUSC2, RUVBL1, RUVBL2, RWDD4P1, RXFP3, RYKP1, RYR2, S100A16, S100A2,
S100A3, S100A5, S100A6, S1PR1, S1PR4, SAA1, SACS, SAGE1, SALL1, SAMD11P1, SAMD3, SAPCD2P3, SART1, SATB1, SBSN, SCAND1, SCARF1, SCARF2, SCG2, SCG5, SCGB3A2, SCHIP1, SCN2A, SCN5A, SCT,
SDC1, SDCCAG8, SDR16C6P, SDR42E1, SEBOX, SEC16B, SEC61A1, SEMA3F, SEMA4B, SEMA4D, SEMA6B, SEMA7A, SERINC2, SERPINB5, SERPINB7, SERPINB8, SERPINE1, SERPINE2, SERTAD4, SETP2, SETP5, SETP7, SF3A1, SF3A3P2, SFXN3,
SGK1, SH2B3, SH2D1B, SH2D2A, SH2D5, SH3KBP1, SH3RF2, SH3RF3, SH3TC2, SHANK1, SHC1, SHISA8, SHISAL1, SHMT1P1, SHOX2, SHROOM2, SHROOM4, SIGLEC14, SIGLEC15, SIGLEC18P, SIGLEC22P, SIGLEC5, SIGLEC9, SIK1, SINHCAFP3,
SIPA1L1, SIPA1L3, SIRPB1, SIRPD, SIRPG, SIX2, SLAMF7, SLAMF8, SLAMF9, SLC10A6, SLC13A4, SLC14A1, SLC16A12, SLC16A3, SLC1A3, SLC20A1, SLC25A15P4, SLC26A4, SLC26A9, SLC28A3, SLC2A12, SLC2A3P4, SLC30A3, SLC30A7, SLC35E1P1,
SLC35E4, SLC35F3, SLC35G2, SLC37A2, SLC39A13, SLC4A3, SLC5A4, SLC60A2P1, SLC6A1, SLC6A15, SLC7A13, SLC8A1, SLC9A3P2, SLC9A5, SLC9A7, SLC9C1, SLCO1B1, SLCO1B3, SLCO1B7, SLCO3A1, SLFN11, SLFN12, SLFN5, SMAGP, SMC1B,
SMC4, SMCO2, SMG6, SMO, SMPD4P1, SMPD4P2, SMTN, SNAI1, SNAI2, SNAP23P1, SNCAIP, SNHG33, SNRPCP19, SNRPGP18, SNRPGP3, SNX18P12, SNX18P13, SNX18P14, SNX18P1Y, SNX18P2, SNX18P23, SNX18P25, SNX18P26, SNX18P4, SNX18P7,
SNX18P8, SNX18P9, SNX19P2, SORBS2, SORCS3, SOX9, SP100, SP110, SP140, SPANXC, SPANXD, SPANXN1, SPANXN3, SPARC, SPATA12, SPATA20P1, SPATA31A7, SPATA31C1, SPATA31C2, SPATA31D3, SPATA31E1, SPATS2, SPATS2L, SPDYE22P, SPDYE4,
SPEG, SPHK1, SPHK2, SPINT4, SPMIP9, SPNS3, SPOCD1, SPOCK1, SPRED3, SPRY2, SPRY4, SPSB1, SPTBN5, SRGAP1, SRGAP2B, SRGN, SRPRA, SRPX, SRPX2, SRSF9P1, SSBP3, SSR3, SSX1, SSX13P, SSX3,
SSX6P, SSX9P, ST13P21, ST6GAL2, ST8SIA1, STAC, STAMBPL1, STARD13, STAT6, STC1, STING1, STK17B, STK32A, STX1A, SUFU, SUMO2P4, SUSD4, SUSD5, SV2A, SYCE1, SYDE1, SYNPO, SYT14, SYT9, SYTL3,
TAC4, TAFA3, TAGLN3, TANC1, TBC1D2, TBC1D3, TBC1D3D, TBCAP2, TBR1, TBX18, TCEAL2, TCEAL3, TCF3P1, TCN2, TCP11, TCP11L1, TCP11X1, TDO2, TEAD4, TEKT4P2, TENM2, TENM3, TENM4, TEPSIN, TERT,
TEX10, TEX13B, TEX13D, TEX14, TEX19, TGFB1I1, TGFB2, TGFBR2, TGFBR3L, TGIF2LX, TGM2, TGM5, THBS1, THBS2, THOC5, THSD1, THSD4, THSD7B, TICAM2, TIE1, TIMM50, TIMM8BP2, TIMMDC1, TIMP2, TINAG,
TLE4, TLN2, TLR4, TM4SF1, TM4SF19, TM4SF19-DYNLT2B, TMC7, TMEM132B, TMEM132D, TMEM145, TMEM154, TMEM156, TMEM158, TMEM17, TMEM200A, TMEM204, TMEM229B, TMEM230, TMEM240, TMEM256-PLSCR3, TMEM270, TMEM71, TMEM82, TMEM86A, TMEM89,
TMEM92, TMIGD1, TMPRSS15, TMPRSS5, TMPRSS7, TMX3, TNC, TNF, TNFRSF10B, TNFRSF10C, TNFRSF12A, TNFRSF14, TNFRSF1A, TNFRSF8, TNFSF8, TNFSF9, TNK2, TNS2, TOMM22P5, TOP3A, TOR1AIP2, TOR4A, TOX, TOX2, TP53TG3,
TP53TG3B, TP53TG3C, TP53TG3D, TP53TG3F, TPBG, TPGS1, TPM1, TPM2, TPMTP1, TPMTP2, TPRA1, TPTE, TPTE2P2, TPTE2P6, TRABD2A, TRAC, TRAM2, TRBV12-4, TRBV13, TRBV30, TRBV7-3, TRBV8-2, TRBV9, TRDC, TRDMT1,
TREM1, TREM2, TREML1, TRERF1, TREX1, TRHDE, TRHR, TRIM22, TRIM3, TRIM34, TRIM46, TRIM5, TRIM53AP, TRIM58, TRIM60P14, TRIM61, TRIM64EP, TRIML2, TRIO, TRIP13, TRPC3, TRPM4, TRPV2, TRPV4, TSC22D2,
TSGA10IP, TSHZ3, TSPAN19, TSPAN4, TSPAN5, TSPOAP1, TSPY5P, TSSK1B, TSTD3P, TTC29, TTC31, TTC36, TTC9B, TTLL5, TUBA1C, TUBA3C, TUBA3D, TUBA3E, TUBA4A, TUBB3, TUBB4AP1, TUBB6, TUBGCP2, TUFMP1, TUSC1,
TUSC3, TUT1, TVP23BP1, TWF2, TWIST1, TWIST2, TXLNGY, TXNRD2, TYRP1, U2AF1, UACA, UAP1, UBA7, UBALD2, UBASH3B, UBBP4, UBE2C, UBE2FP1, UBE2L5, UBE2M, UBE2S, UBE2V1P9, UBE2V2P4, UBL7, UBQLN4P1,
UBTFL9, UCN, UCN2, UFSP1, UGCG, UGGT1, UHRF2, ULK4P1, ULK4P3, UPK3BP1, UQCRBP2, URB1, USP24P1, USP26, USP9Y, UST, UTY, VAT1L, VCL, VCY, VCY1B, VDAC1P10, VEGFC, VENTXP5, VEPH1,
VGF, VIM, VIP, VLDLR, VN1R110P, VN1R71P, VN1R7P, VPS37B, VSIG8, VSTM1, WDFY4, WDR18, WDR36, WDR46, WDR5B, WFDC10B, WFDC13, WFDC3, WIPF1, WLS, WNK4, WNT5A, WNT7B, WRAP73, WT1,
WWTR1, XAGE3, XDH, XKR6, XKR8, XKRX, XPNPEP1, XYLT2, YBX1P8, YPEL4, ZBED1P1, ZBTB20, ZBTB32, ZBTB38, ZBTB45, ZBTB49, ZCCHC18, ZDHHC1, ZDHHC2, ZDHHC8, ZEB1, ZFP36L1, ZFP64P1, ZFY, ZMAT3,
ZMYND12, ZMYND19P1, ZNF132, ZNF185, ZNF280A, ZNF284, ZNF29P, ZNF324B, ZNF333, ZNF341, ZNF343, ZNF365, ZNF446, ZNF462, ZNF521, ZNF532, ZNF550, ZNF586, ZNF587P1, ZNF595, ZNF598, ZNF619, ZNF628, ZNF668, ZNF696,
ZNF697, ZNF717, ZNF725P, ZNF736P9Y, ZNF784, ZNF80, ZNF812P, ZNF827, ZNF965P, ZNRF2P1, ZNRF2P2, ZP1, ZP3RP, ZSCAN5A, ZSWIM5P1, ZSWIM6, ZYX
